Organism: Danio rerio
Source: FishEnrichr library GO Biological Process 2018
Set type: genes annotated to a Gene Ontology biological process

Genes (16):
ccdc39, ccdc40, cep131, cep70, cfap53, dnaaf4, dnah6, dnah9, gle1, ippk, mcamb, ofd1, poc1b, rfx3, rock2b, rpgrb

Gene set: epithelial cilium movement involved in determination of left/right asymmetry (GO:0060287)
